Set: Decreased Inner Cell Mass Proliferation MP:0012113
Species: Mus musculus
Database: Enrichr library MGI Mammalian Phenotype Level 4 2024
Set type: genes associated with a phenotype
Resource: http://www.informatics.jax.org/

Genes (25):
Zpr1, Gata6, Hsd17b12, Stat3, Mis18a, Sall4, Serpinb5, Paxip1, Fgf4, Palb2, Ddx11, Nbn, Setdb1, Ruvbl1, Rptor, Smg6, Cops5, Zfp830, Recql4, Klf5, Smad4, Mcrs1, Gins4, Zwint, Pold3
